# MP_DECREASED_RESPIRATORY_QUOTIENT

Organism: Mus musculus
Source: MSigDB 2026.2.Mm, Mammalian Phenotype Ontology

reduction in the ratio of the volume of carbon dioxide released to oxygen consumed by a body tissue or an organism compared to controls

Members (106):
- C1qtnf2 (C1q and tumor necrosis factor related protein 2)
- Nfkb1 (nuclear factor of kappa light polypeptide gene enhancer in B cells 1, p105)
- Lcorl (ligand dependent nuclear receptor corepressor-like)
- Agpat2 (1-acylglycerol-3-phosphate O-acyltransferase 2)
- Wsb2 (WD repeat and SOCS box-containing 2)
- Sirt1 (sirtuin 1)
- Angptl2 (angiopoietin-like 2)
- Fgl1 (fibrinogen-like protein 1)
- Fam167a (family with sequence similarity 167, member A)
- Klhl29 (kelch-like 29)
- Bsx (brain specific homeobox)
- Helz2 (helicase with zinc finger 2, transcriptional coactivator)
- Tbc1d1 (TBC1 domain family, member 1)
- Adprm (ADP-ribose/CDP-alcohol diphosphatase, manganese dependent)
- Immt (inner membrane protein, mitochondrial)
- Bbs5 (Bardet-Biedl syndrome 5)
- Arv1 (ARV1 homolog, fatty acid homeostasis modulator)
- Bscl2 (BSCL2 lipid droplet biogenesis associated, seipin)
- Prss48 (serine protease 48)
- Cnot6l (CCR4-NOT transcription complex, subunit 6-like)
- Fnip1 (folliculin interacting protein 1)
- Hadh (hydroxyacyl-Coenzyme A dehydrogenase)
- Tlr4 (toll-like receptor 4)
- Prmt3 (protein arginine N-methyltransferase 3)
- G0s2 (G0/G1 switch gene 2)
- Adrb2 (adrenergic receptor, beta 2)
- Gatm (glycine amidinotransferase (L-arginine:glycine amidinotransferase))
- Mchr1 (melanin-concentrating hormone receptor 1)
- Ppp5c (protein phosphatase 5, catalytic subunit)
- Gnao1 (guanine nucleotide binding protein, alpha O)
- Ghrl (ghrelin)
- Foxo6 (forkhead box O6)
- Lncenc1 (long non-coding RNA, embryonic stem cells expressed 1)
- Mamld1 (mastermind-like domain containing 1)
- Pde10a (phosphodiesterase 10A)
- Slc2a6 (solute carrier family 2 (facilitated glucose transporter), member 6)
- Ins2 (insulin II)
- Npffr2 (neuropeptide FF receptor 2)
- Fto (FTO alpha-ketoglutarate dependent dioxygenase)
- Mc3r (melanocortin 3 receptor)
- Fezf2 (Fez family zinc finger 2)
- Pdyn (prodynorphin)
- Npy6r (neuropeptide Y receptor Y6)
- Cbl (Cbl proto-oncogene)
- Gad2 (glutamic acid decarboxylase 2)
- Zscan21 (zinc finger and SCAN domain containing 21)
- Phgdh (3-phosphoglycerate dehydrogenase)
- Tanc2 (tetratricopeptide repeat, ankyrin repeat and coiled-coil containing 2)
- Fgf14 (fibroblast growth factor 14)
- Ceacam2 (CEA cell adhesion molecule 2)
- Ube3a (ubiquitin protein ligase E3A)
- Lepr (leptin receptor)
- Dnmt3a (DNA methyltransferase 3A)
- Slc6a4 (solute carrier family 6 (neurotransmitter transporter, serotonin), member 4)
- Ghsr (growth hormone secretagogue receptor)
- Mlxip (MLX interacting protein)
- Sez6l (seizure related 6 homolog like)
- Aspa (aspartoacylase)
- Pnpla7 (patatin-like phospholipase domain containing 7)
- Flnc (filamin C, gamma)
- Bach2 (BTB and CNC homology, basic leucine zipper transcription factor 2)
- Trim37 (tripartite motif-containing 37)
- Dcaf11 (DDB1 and CUL4 associated factor 11)
- Mapk8ip1 (mitogen-activated protein kinase 8 interacting protein 1)
- Akt1 (Akt serine/threonine kinase 1)
- Pcx (pyruvate carboxylase)
- Prkd2 (protein kinase D2)
- Cystm1 (cysteine-rich transmembrane module containing 1)
- Hoxa2 (homeobox A2)
- Ltbp3 (latent transforming growth factor beta binding protein 3)
- Cyp4x1 (cytochrome P450, family 4, subfamily x, polypeptide 1)
- Itgb6 (integrin beta 6)
- Fcor (Foxo1 corepressor)
- Sik2 (salt inducible kinase 2)
- Spop (speckle-type BTB/POZ protein)
- Akr1b7 (aldo-keto reductase family 1, member B7)
- Strbp (spermatid perinuclear RNA binding protein)
- Cldn12 (claudin 12)
- Ppa1 (pyrophosphatase (inorganic) 1)
- Kctd1 (potassium channel tetramerisation domain containing 1)
- Tent5a (terminal nucleotidyltransferase 5A)
- Ap4e1 (adaptor-related protein complex AP-4, epsilon 1)
- Neurod2 (neurogenic differentiation 2)
- Acacb (acetyl-Coenzyme A carboxylase beta)
- Phf19 (PHD finger protein 19)
- Prdm14 (PR domain containing 14)
- Ppargc1a (peroxisome proliferative activated receptor, gamma, coactivator 1 alpha)
- Marchf6 (membrane associated ring-CH-type finger 6)
- Ucp1 (uncoupling protein 1 (mitochondrial, proton carrier))
- Ffar4 (free fatty acid receptor 4)
- Nfic (nuclear factor I/C)
- Gpr12 (G-protein coupled receptor 12)
- Acsm3 (acyl-CoA synthetase medium-chain family member 3)
- Ces1g (carboxylesterase 1G)
- Ube3c (ubiquitin protein ligase E3C)
- Mmp20 (matrix metallopeptidase 20 (enamelysin))
- Dhx9 (DExH-box helicase 9)
- Agrp (agouti related neuropeptide)
- Bbip1 (BBSome interacting protein 1)
- Sox14 (SRY (sex determining region Y)-box 14)
- Cdkl5 (cyclin dependent kinase like 5)
- Bcdin3d (BCDIN3 domain containing)
- Acot13 (acyl-CoA thioesterase 13)
- Kbtbd3 (kelch repeat and BTB (POZ) domain containing 3)
- Foxo1 (forkhead box O1)
- Ndufa1 (NADH:ubiquinone oxidoreductase subunit A1)

Exact source: MP:0010379
